Organism: Drosophila melanogaster
Source: Alliance of Genome Resources curated wild-type expression

Genes expressed here (8):
- 18w (18 wheeler): (late extended germ band stage, in situ reporter) PMID:28305845; (embryonic stage 16, in situ reporter) PMID:28305845; 8 more
- bnl (branchless): (embryonic stage 12, RNA in situ); (embryonic stage 11, RNA in situ)
- CG15269 (uncharacterized protein): (embryonic stage 11, RNA in situ); (embryonic stage 12, RNA in situ)
- CG5002 (uncharacterized protein): (embryonic stage 11, RNA in situ); (embryonic stage 12, RNA in situ)
- hh (hedgehog): (embryonic stage 13, RNA in situ) PMID:1394430; (embryonic stage 12, RNA in situ) PMID:1394430
- mir-279 (mir-279 stem loop): (embryonic stage 14, RNA in situ) PMID:16330759
- Mnn1 (Menin 1): (embryonic stage 15, RNA in situ) PMID:11223240
- obst-A (obstructor-A): (embryonic stage 11, RNA in situ); (embryonic stage 12, RNA in situ)

Structure: anterior spiracle primordium
Primordium of the anterior spiracle of the larva. Originates in the posterior third of the lateral ectoderm of the prothoracic segment during stage 14. A group of cells that are more basophilic than those surrounding them fuse with the tracheal pit of the mesothoracic segment (tracheal metamere 1).
Identifier: FBbt:00017001
Synonyms: embryonic anterior spiracle
Parent terms: is a embryonic/larval spiracle primordium; part of late extended germ band embryo; part of dorsal closure embryo
